Organism: Homo sapiens
Source: miEAA, miRWalk GO mature

microRNAs (74):
hsa-miR-16-5p, hsa-miR-375-3p, hsa-miR-29b-3p, hsa-miR-106b-5p, hsa-miR-372-3p, hsa-miR-147a, hsa-miR-330-3p, hsa-miR-138-5p, hsa-miR-19b-1-5p, hsa-miR-93-3p, hsa-miR-145-5p, hsa-miR-20a-5p, hsa-miR-9-5p, hsa-miR-744-5p, hsa-miR-124-3p, hsa-miR-134-5p, hsa-miR-520h, hsa-miR-29c-3p, hsa-miR-361-5p, hsa-miR-424-5p, hsa-miR-200b-3p, hsa-miR-133a-3p, hsa-miR-148b-3p, hsa-miR-224-5p, hsa-miR-126-3p,
hsa-miR-378a-3p, hsa-miR-21-5p, hsa-miR-1226-3p, hsa-miR-155-5p, hsa-miR-107, hsa-miR-137-3p, hsa-miR-451a, hsa-miR-130a-3p, hsa-miR-484, hsa-miR-29a-3p, hsa-miR-125b-5p, hsa-miR-205-5p, hsa-miR-17-5p, hsa-miR-140-5p, hsa-miR-130b-3p, hsa-miR-338-3p, hsa-miR-569, hsa-miR-34b-3p, hsa-miR-296-3p, hsa-miR-335-5p, hsa-miR-101-3p, hsa-miR-125a-5p, hsa-miR-20b-5p, hsa-miR-204-5p, hsa-miR-93-5p,
hsa-miR-216a-5p, hsa-miR-30b-5p, hsa-miR-30c-5p, hsa-miR-185-5p, hsa-miR-106a-5p, hsa-miR-504-5p, hsa-miR-200c-3p, hsa-miR-520g-3p, hsa-miR-15a-5p, hsa-miR-373-3p, hsa-miR-26b-5p, hsa-miR-34b-5p, hsa-let-7a-5p, hsa-miR-150-5p, hsa-miR-1-3p, hsa-miR-193a-5p, hsa-miR-503-5p, hsa-miR-15b-5p, hsa-miR-195-5p, hsa-miR-34a-5p, hsa-miR-383-5p, hsa-miR-302d-3p, hsa-miR-505-3p, hsa-miR-608

microRNA set: GO0030225 macrophage differentiation
